Organism: Caenorhabditis elegans
Source: WormEnrichr library GO Biological Process AutoRIF Predicted zscore
Set type: genes predicted for the term from their co-expression with genes already linked to it

Genes (200):
plk-3 dock-11 puf-8 puf-10 npp-8 memi-1 rga-3 uba-2 C32D5.10 pqn-20 isw-1 wago-1 rrf-3 D1044.6 R10E4.11 F31F6.1 dgk-4 gld-1 C50B6.3 ani-1 Y53F4B.9 gfat-2 cpg-1 Y41D4B.4 npp-9
K11H3.4 klp-19 M04F3.5 npp-3 egg-6 pup-2 lin-36 F54E12.2 pold-1 cbd-1 T24B8.7 smc-6 gex-3 duo-1 chs-1 dna-2 clk-2 M106.2 depd-5 ama-1 smc-4 hat-1 gld-4 ZK688.5 nmy-2
dgtr-1 F31F6.3 pole-1 W04A8.6 sas-1 tbc-2 tim-1 athp-1 T23H2.3 sel-5 T07C4.3 lin-13 zyg-9 R10H10.7 mrp-7 unc-71 egg-2 wee-1.3 npp-7 lex-1 slmp-1 apc-17 Y48G1BL.5 hcp-1 citk-2
npp-12 unc-40 rskn-1 rnp-8 M03C11.3 egg-3 ints-1 cmtr-1 mip-2 sinh-1 wrn-1 taf-6.2 mex-1 T19B4.5 npp-10 ztf-20 wve-1 mre-11 scc-1 snf-6 let-711 acs-13 par-4 scc-3 ptc-1
B0511.12 par-3 parp-1 efa-6 H05L14.2 ubxn-3 Y56A3A.16 cgh-1 nos-3 Y77E11A.7 lat-1 mut-7 mrp-4 nemp-1 attf-3 pod-1 F56C9.10 puf-11 gsox-1 hrpu-1 F33E11.3 ect-2 rod-1 Y48G1C.8 snrp-200
mask-1 ppm-1.D npp-6 cyp-31A2 kin-4 let-765 F13B12.6 hcp-4 C50F2.2 Y57A10A.31 C06A1.4 puf-3 rmh-1 smgl-2 smc-3 cye-1 sin-3 bltp-2 npp-21 hrde-1 pqn-59 dog-1 maco-1 orc-1 phf-10
nos-1 Y65A5A.2 pipp-4P ubr-5 rme-2 arid-1 egg-1 top-2 spd-1 sumv-1 Y73B3A.1 sep-1 wdr-5.3 trr-1 elli-1 F26F2.7 emb-5 cept-2 cdk-2 mcm-2 zwl-1 inpp-4B R119.1 Y59A8B.21 memi-3
scc-2 mel-28 rcor-1 srgp-1 glp-1 psme-4 K12D12.5 tbcd-1 rict-1 sqv-5 H04D03.2 acly-2 F41H10.3 nefr-1 rbm-26 tbc-20 K11H3.8 msh-6 gpa-16 icp-1 rga-4 T24D1.3 gla-3 C10G11.6 him-1

Gene list: zymogen activation (GO:0031638)
